# ankle contracture

Organism: Homo sapiens
Source: Harmonizome dataset HPO Gene-Disease Associations
Set type: phenotype
Association: gene-phenotype associations by mapping disease genes to disease phenotypes
Measurement: association by data aggregation

A chronic loss of ankle joint motion due to structural changes in muscle, tendons, ligaments, or skin that prevent normal movement of the joints of the ankle. (Human Phenotype Ontology, HP_0006466)

Genes (10):
COL6A3, COL6A1, FLNA, FIG4, COL6A2, MMP2, C19orf12, ESCO2, DPM1, DAG1

Link: http://compbio.charite.de/hpoweb/showterm?id=HP:0006466
